visceral heterotaxy 10
Xenopus laevis, Alliance of Genome Resources disease annotations

A visceral heterotaxy that is characterized by a failure to generate normal left-right visceral asymmetry during embryogenesis, which can result in heterotaxy syndrome or situs inversus totalis and that has material basis in homozygous mutation in the CFAP52 gene on chromosome 17p13.

Identifier: DOID:0051024
Synonyms: autosomal visceral heterotaxy 10 with male infertility; HTX10; Visceral Heterotaxy 10, Autosomal
Parent terms: is a autosomal recessive disease; is a male infertility; is a Visceroatrial Heterotaxy, Autosomal Recessive
Evidence codes: IEA electronic annotation

Associated genes (2):
- cfap52.S (cilia and flagella associated protein 52 S homeolog): implicated via orthology, IEA based on CFAP52 (Hsa)
- cfap52.L (cilia and flagella associated protein 52 L homeolog): implicated via orthology, IEA based on CFAP52 (Hsa)
